mitochondrial chromosome
Rattus norvegicus, Gene Ontology annotations

A chromosome found in the mitochondrion of a eukaryotic cell.

Identifier: GO:0000262
Parent terms: is a chromosome; part of mitochondrial nucleoid
Aspect: cellular component
Evidence codes: ISO sequence orthology

Genes annotated directly (2):
- Polg (DNA polymerase gamma, catalytic subunit): is active in, ISO
- Twnk (twinkle mtDNA helicase): is active in, ISO
